dimethylglycine dehydrogenase deficiency
Homo sapiens, Alliance of Genome Resources disease annotations

An amino acid metabolic disorder that is characterized by a fish-like odor, chronic fatigue, and increased level of the muscle form of creatine kinase in serum and that has material basis in homozygous mutation in the DMGDH gene on chromosome 5q14.

Identifier: DOID:0081446
Synonyms: DMG dehydrogenase deficiency; DMGDHD; DMGDH Deficiency; DMGDH-RELATED CONDITION
Parent terms: is a autosomal recessive disease; is a amino acid metabolic disorder
Evidence codes: IAGP association of genotype and phenotype; IEA electronic annotation

Associated genes (1):
- DMGDH (dimethylglycine dehydrogenase): implicated, IAGP | implicated via orthology, IEA based on Y37E3.17 (Cel)
